# maintenance of protease location in mast cell secretory granule

Organism: Homo sapiens
Source: Gene Ontology annotations
Aspect: biological process
Evidence codes: IBA biological aspect of ancestor; ISS sequence or structural similarity

A process in which a protease is maintained in a secretory granule in a mast cell and prevented from moving elsewhere.

Genes annotated directly (1):
- SRGN (serglycin): involved in, ISS; IBA

Identifier: GO:0033373
Synonyms: mast cell protease retention
Parent terms: is a maintenance of protein location in mast cell secretory granule; part of protease localization to mast cell secretory granule
